GO term: detection of light stimulus involved in visual perception
Species: Xenopus tropicalis
Database: Gene Ontology annotations
Description: The series of events involved in visual perception in which a light stimulus is received and converted into a molecular signal.
Identifier: GO:0050908
Synonyms: sensory detection of light during visual perception; sensory detection of light stimulus during visual perception; sensory transduction of light during visual perception; sensory transduction of light stimulus during visual perception; visual perception, detection of light stimulus; visual perception, sensory transduction during perception of light
Parent terms: is a detection of light stimulus involved in sensory perception; part of visual perception
Aspect: biological process
Evidence codes: IBA biological aspect of ancestor

Genes annotated directly (2):
- rgs9bp (regulator of G-protein signaling 9 binding protein): involved in, IBA
- gnat1 (guanine nucleotide binding protein (G protein), alpha transducing activity polypeptide 1): involved in, IBA
